MTFP1
Homo sapiens, miEAA, miRTarBase mature

microRNAs (5):
hsa-let-7b-5p, hsa-miR-125b-1-3p, hsa-miR-328-3p, hsa-miR-504-5p, hsa-miR-92a-3p
